Organism: Schizosaccharomyces pombe
Source: PomBase single-locus phenotype annotations

Genes whose perturbation gives this phenotype (2):
- mus81 (Holliday junction resolvase subunit Mus81): mus81delta (deletion, reporter gene assay) PMID:30667359
- fml1 (ATP-dependent 3' to 5' DNA helicase): fml1delta (deletion, reporter gene assay) PMID:30667359

Phenotype: normal DNA recombination frequency downstream of mitotic DNA replication fork barriers
A regulation phenotype in which the frequency of DNA recombination is normal (i.e. indistinguishable from wild type) downstream of DNA replication fork barriers.
Identifier: FYPO:0007007
Synonyms: normal DNA recombination frequency downstream of mitotic DNA replication fork barriers during vegetative growth; normal template switching recombination frequency downstream of mitotic DNA replication fork barriers
Parent terms: is a normal cellular process during vegetative growth
